UACC-257
Homo sapiens, Harmonizome dataset GDSC Cell Line Gene Expression Profiles

Set type: cell line
Association: gene-cell line associations by differential expression of gene across cell lines
Measurement: gene expression by microarray

High expression (189):
RDH8, UBL3, MTHFS, GIT2, ARMCX5, SIRAL2, CRTAC1, PDE3A, LONP2, BCAN, DNASE2B, PLA1A, RLBP1, STAT2, HIBCH, NOX5, ALDH1B1, MYEF2, FARP2, NRP2, CTSK, TESK2, DET1, NARS2, EDNRB,
LINC00339, WIPI1, BEST1, FMO4, BRAP, SLC27A3, RFPL2, PRKD3, SLC11A2, ITPKB, PDE3B, GPR143, PRKAR1A, MYOC, CYP7B1, PAX3, TOR1AIP1, WFDC1, CDK2, VPS53, NPL, HTR2B, AK2, MCC, TYR,
AGPS, APOE, ATP6V1C1, PTP4A1, CDC16, TBC1D4, KCTD20, PSMD6, CHST11, OR7E156P, SNHG14, PIGH, QPCT, RAB27A, PCYT1A, SDCBP, TMEM33, ITGA7, FCGR2A, RGS20, BIRC7, SHQ1, ZFYVE16, HSPB2, STX7,
CEACAM1, SLC5A4, ASB7, LMBRD1, FNTB, GJB1, ST3GAL6, ANKS1A, TDRD3, NEDD4L, CDK5R1, SRSF8, MLANA, RBM19, TRPM1, LY96, MAGEL2, PLEKHO2, FNDC3A, ZNF106, CREBL2, THBS2, ROPN1B, MCOLN1, TYRP1,
MYO1D, ETNPPL, PI15, GPR137B, NCK2, APOC1, RGS12, GREB1, APOD, CST2, GPM6B, RNF10, LDB3, CLCN5, PMEL, SIRPA, FBLN5, PIGN, SPAG11B, APOC2, NPAT, SLC38A6, GNG12, BCKDHB, TMEM140,
ZP4, STAM2, ZMAT3, A2M, SS18L1, SSR3, MIA, RENBP, SMUG1, RFPL3, TOMM40, PRAME, DCT, NLK, CA14, PIGA, AP1S2, WDR46, MCF2L, ATM, QPCTL, GATC, SLC19A2, CTBS, RBP3,
SPATA2, SORT1, P2RX7, CASP9, TAAR5, MITF, SULT1C2, TRIM62, COPS7A, ZNF749, RAB17, MED8, OLIG2, LOC145678, RASGRF1, MAPK1, TSN, ATP6V1G1, ST6GALNAC2, HADHB, PMP2, RANBP10, UBA3, ATP10A, SNRPN,
SPATA6, H3C6, PPT2, STK16, SLC26A4, NELFCD, PTPN1, CYP27A1, RCAN1, UBE4A, PLP1, PSEN2, WDR26, SLC30A4

Low expression (277):
CEP83, SMC5, SMC3, EIF3A, NKTR, KTN1, PPP1R12A, KIF5B, LUC7L3, RBM25, SETD2, SREK1, EIF5B, RBBP6, NIPBL, RAD50, SMC6, TTF1, SMC2, BAZ1A, UPF2, TPR, SMC4, PNN, ANKRD12,
AIP, MKI67, ANKRD36B, CEP290, CENPF, POLQ, SLC10A3, ARID4B, DDX46, TOP2A, DNAJC2, BPTF, LARP7, PCM1, ID1, ZFP37, TUT7, CD248, DDX50, ZNF638, ZNF292, YTHDC1, SLTM, GPC5, KIF14,
PPIG, CEP350, DYM, UPF3B, CEP250, THOC2, JMJD1C, ZBTB35, CCDC59, DNAJC9, ASMTL, ROCK2, SPOCK3, TBC1D31, NELFB, PRRC2C, PHF3, NOL8, NACC1, ANP32B, BIN1, SCAF11, EFS, HSPB6, SUN2,
FBRS, SYNGR3, LMNB2, GOLGA4, EEA1, HMGB2, MYL4, IPPK, DNTTIP2, GATA3, SAC3D1, BTBD7, ING2, GPR107, BDKRB1, NEMF, SNW1, CNKSR1, KAT6B, KLHL23, MPHOSPH10, XIST, SMC1A, BMS1, BAZ1B,
RABGAP1, RAB14, KIF20B, GTF3C5, CASP8AP2, LOC81691, LOXL2, GOLGB1, AHCTF1, CCNA2, U2SURP, WNT1, CDKN3, STN1, CD86, GATA1, HDAC2, NPHP4, LGALS4, TAOK1, NCKIPSD, CLIP1, HCFC1R1, CYTH1, SPEN,
LRRK1, ANKH, PPFIA1, PRMT8, RIF1, FAM13C, LIPE, SYT1, VDAC3, BUB1B, IL1RAPL2, SETD1B, CLEC4E, PRR11, RIBC2, SMAD6, REM1, SLK, DNMT1, PDS5B, ELF4, MDN1, GTSE1, NEK2, PSMD5,
ICE1, GNL2, KIF22, NOC4L, TCERG1, MYO19, EPB41L4B, MRC2, DLGAP5, KIF18A, NDC80, ZNF467, PDCL, CEP63, NEK1, DRD1, SLC2A6, SAP30, CHD1, OCLM, CTNND2, EXOSC9, CDC25C, OSBP2, BLTP1,
ZNF702P, RBM4, NSD2, HSP90AA1, BMAL2, CKAP5, EPS15P1, NCR2, PSIP1, RBM6, CNTRL, RALBP1, CNOT3, MYL10, HDGF, GJA10, CDCA3, TOP1, PCK1, SIPA1L1, F13A1, LAIR1, ARHGEF4, TAF5, ULK1,
PSMD9, CDK14, COL13A1, KIF20A, KRAS, IGSF6, BIRC5, MAP3K4, TAGLN, CISD1, CAMKK2, COQ3, OGFOD2, ZNF710, USP47, PACRG, VNN1, RSF1, CEP43, DGCR11, CASP6, DNAJC1, KCNA5, AFF4, TMEM92,
POLE, PRPF38B, ANKRD11, MYOZ1, SPAG4, RPS6KA6, RRM1, SCG5, TTC9, SPN, SI, WIF1, FER1L4, SLC22A6, PBX1, PRPF40A, NAA35, KLF10, MOBP, ASPM, RASSF1, PTGES2, HES2, SNRPG, TNFSF10,
PCNT, SLC6A20, PSMB1, A4GALT, ZRSR2P1, KAT6A, SYNPO, UBAP1, DYNC2I1, MRPL28, NRP1, PPP1R14B, ERLIN1, PHIP, OCM, FGFR1, GIGYF2, CTRL, PTH, DTX2, AURKA, CCP110, TPX2, IL7, TACC3,
CRIP1, CDR2L
